# (S)-2-(5-amino-1-(5-phospho-D-ribosyl)imidazole-4-carboxamido) succinate lyase (fumarate-forming) activity

Organism: Aspergillus nidulans FGSC A4
Source: Gene Ontology annotations
Aspect: molecular function
Evidence codes: IBA biological aspect of ancestor; IEA electronic annotation

Catalysis of the reaction: (S)-2-(5-amino-1-(5-phospho-D-ribosyl)imidazole-4-carboxamido)succinate = fumarate + 5-amino-1-(5-phospho-D-ribosyl)imidazole-4-carboxamide.

Genes annotated directly (1):
- ade13 (adenylosuccinase ADE13): enables, IBA; IEA

Identifier: GO:0070626
Parent terms: is a amidine-lyase activity
